Set: CIB2
Species: Homo sapiens
Database: Harmonizome dataset Pathway Commons Protein-Protein Interactions
Description: calcium and integrin binding family member 2. The protein encoded by this gene is similar to that of KIP/CIB, calcineurin B, and calmodulin. The encoded protein is a calcium-binding regulatory protein that interacts with DNA-dependent protein kinase catalytic subunits (DNA-PKcs), and it is involved in photoreceptor cell maintenance. Mutations in this gene cause deafness, autosomal recessive, 48 (DFNB48), and also Usher syndrome 1J (USH1J). Alternative splicing results in multiple transcript variants. [provided by RefSeq, Jul 2014] (NCBI Entrez Gene Database, 10518)
Link: http://www.ncbi.nlm.nih.gov/gene/10518
Set type: interacting protein
Association: protein-protein associations from low-throughput or high-throughput protein-protein interaction data
Measurement: association by data aggregation

Genes (1):
- MYOD1 (myogenic differentiation 1)
